Structure: lower eyelid
Species: Mus musculus
Database: Alliance of Genome Resources curated wild-type expression
Identifier: EMAPA:17831
Parent terms: part of eyelid
Child terms with annotated genes: lower eyelid epithelium (7); lower eyelid mesenchyme (11)
Aspect: anatomical structure

Genes expressed here (8):
- Acta2 (actin alpha 2, smooth muscle, aorta): (TS26, immunohistochemistry) PMID:23201579; (TS24, immunohistochemistry) PMID:23201579
- Arid5b (AT-rich interaction domain 5B): (TS21, RNA in situ) PMID:11404092
- Tmem100 (transmembrane protein 100): (TS23, RNA in situ) PMID:21267068
- Mapk3 (mitogen-activated protein kinase 3): (TS22, immunohistochemistry) PMID:24055172
- Jun (Jun proto-oncogene, AP-1 transcription factor subunit): (TS22, immunohistochemistry) PMID:24055172
- Pou3f3 (POU domain, class 3, transcription factor 3): (TS23, RNA in situ) PMID:21267068
- Mapk1 (mitogen-activated protein kinase 1): (TS22, immunohistochemistry) PMID:24055172
- Kcnj14 (potassium inwardly-rectifying channel, subfamily J, member 14): (TS23, RNA in situ) PMID:21267068

Further genes annotated to more specific terms (13):
Foxl2, Lgr4, Lrrtm1, Nr3c1, Osr1, Osr2, Pdgfa, Pdgfra, Prrx2, Ptch1, Runx1, Runx3, Shh
